Relations of Homo sapiens LINC03122 in curated interaction databases, through Pathway Commons

LINC03122 interacts with BOD1L2 (BioGRID) [PMID 33961781]; H2AX (IntAct/BioGRID) [PMID 26186194, 28514442, 33961781]; OXLD1 (IntAct/BioGRID) [PMID 28514442, 33961781].